Disease: rickets
Species: Rattus norvegicus
Database: Alliance of Genome Resources disease annotations
Description: A bone remodeling disease that has material basis in impaired mineralization or calcification of bones before epiphyseal closure due to deficiency or impaired metabolism of vitamin D, phosphorus or calcium which results in softening and deformity located in bone.
Identifier: DOID:10609
Synonyms: active rickets; rachitis; vitamin D hydroxylation-deficient rickets
Parent terms: is a bone remodeling disease; is a calcium metabolism disease; is a Metabolic Bone Diseases; is a Vitamin D Deficiency
Child terms with annotated genes: vitamin D-dependent rickets (6); osteomalacia (4); renal osteodystrophy (1); Hypophosphatemic Rickets (8)
Evidence codes: IEA electronic annotation

Associated genes (7):
- Vdr (vitamin D receptor): implicated via orthology, IEA based on VDR (Hsa), Vdr (Mmu)
- Akp3 (alkaline phosphatase 3, intestine, not Mn requiring): implicated via orthology, IEA based on PHO8 (Sce)
- Alpp (alkaline phosphatase, placental): implicated via orthology, IEA based on PHO8 (Sce)
- Alpl (alkaline phosphatase, biomineralization associated): implicated via orthology, IEA based on PHO8 (Sce)
- Cyp27b1 (cytochrome P450, family 27, subfamily b, polypeptide 1): implicated via orthology, IEA based on CYP27B1 (Hsa), Cyp27b1 (Mmu)
- Alpi (alkaline phosphatase, intestinal): implicated via orthology, IEA based on PHO8 (Sce)
- Fam20c (FAM20C, golgi associated secretory pathway kinase): implicated via orthology, IEA based on Fam20c (Mmu)

Further genes annotated to more specific terms (12):
Slc34a3 Slc34a1 Fgf23 Fgf2 Cyp3a9 Clcn5 Cyp3a62 Dmp1 Cyp3a2 Cyp2r1 Phex Pth
